FOXK1 (forkhead box K1)
Homo sapiens, ChEA3 tissue library, all tissues

Content: genes co-expressed with the factor in samples of this tissue

Co-expressed genes (300):
TNRC18, PRRC2B, TRRAP, RAI1, KMT2D, MAVS, MTCL2, SRCAP, MPRIP, CHD3, PRR12, PKD1P1, NCOR2, WASH5P, RPTOR, SBF1, RP11-958N24.1, CICP14, MLLT6, CIC, INTS1, HERC2, NUMA1, HCFC1, TRIO,
ARHGAP35, HUWE1, SRRM2, TRIM56, SEC16A, LENG8, HECTD4, DYNC1H1, BCL9L, CREBBP, UBR4, ZNF316, GOLGA3, MLXIP, BRF1, KDM2A, SETD1B, AGO2, MAFK, TCF20, RREB1, PRRC2A, SLC22A20P, URB1, PCNX3,
PLEC, SCRIB, PCSK7, SKI, PKD1, ANKRD52, NPLOC4, KMT2B, PTPRS, MEGF8, MECP2, PLXNA3, GCN1, POLR2J3, KDM5C, LMTK2, PKD1P6, ANKLE2, SUPT6H, VPS13D, EP400, SIPA1L3, PHRF1, SYMPK, POM121C,
FAM241A, ANKRD11, ZC3H7B, MICAL3, SPTAN1, MACF1, SZT2, CCDC85C, RP11-1212A22.1, CUL9, TMEM63A, CDC42BPB, PGPEP1, SSH1, NFIC, ASXL1, TAOK2, SMG1, DIDO1, PIEZO1, MORC4, KMT2A, PRPF8, MGRN1, ZMIZ2,
KIAA1328, TBC1D9B, MCM3AP, POLR1A, USP36, RNF169, SFT2D2, HTT, LTBP3, GATAD2A, SCAF1, FOXJ2, AVL9, PDXK, EHMT1, CSNK1E, PLEKHM1P1, SPTBN1, WDR90, NF2, MAPKBP1, BLOC1S6, AKT2, SMARCC2, SETD7,
SFI1, REXO1, RP11-192H23.4, AAK1, MROH1, BLTP2, EPN1, UPF1, SDC3, ATG2A, POM121, ACSF3, CUX1, PLCG2, ZNF592, CRTC3, EEF2, DCHS1, ZNF587, ATN1, INPPL1, FRK, HNRNPUL1, PEX26, POLE,
HIPK2, JAG2, MAN2C1, GAK, NOTCH1, MAPK8IP3, DNM2, FLNA, ATXN7, DGKD, NR2C2, KAT6A, DVL1, PER1, PLCG1, CBARP, JRK, SAMD4B, WTIP, SETD1A, RNF43, AMBRA1, SIN3B, CH507-42P11.8, EEIG1,
ITPR3, MEF2D, RASEF, MAU2, CLIP2, PHF2, MYH9, UGGT1, CENPB, ARHGEF12, TANC1, NFAT5, CHMP4BP1, NEDD4, DHX37, LAMA5, AGPAT3, TNPO2, KLHL36, ATP9A, ANAPC2, CEP250, ECE1, EPPK1, PACS1,
ACIN1, SPPL2B, ZBTB40, KDM4B, FAM168B, ZNF106, SGSM2, CLUH, TRAPPC10, CAPN15, MYO18A, HDAC4, YIPF4, CLIP1, DNHD1, AFF4, MTR, AGAP1, UBTF, SLC35E3, FBRS, USP22, CTC-281F24.5, YLPM1, ERF,
FBXL19, IP6K3, ESYT2, MNT, ATXN3, ATXN2L, CEP170B, JADE2, ATP2A2, MAP2K7, ZNF609, NCKAP5L, POLR2A, RBM33, GTF3C1, HNRNPA1P54, IRS2, FTO, PHLDB1, ATP9B, TSPAN14, SF1, MYBBP1A, ZFYVE26, SMAD3,
TET3, ZNF865, MAP4, BAZ2A, KDM3B, ARID1A, TSC2, GATAD2B, EEF2K, FAM168A, WDR81, RPAP2, EIF4G1, HOOK3, ADAMTSL3, ELK4, CCDC57, NSD1, H6PD, SMURF1, NSD2, SMG1P7, SMARCA4, ITPKB, BRD2,
NF1, CDK12, MED13L, DUSP8, PLXNA1, IRS1, TMEM45A, VHL, FLNB, SEPTIN9, KLHDC4, NACC2, PPP6R1, PSKH1, FBRSL1, DOCK6, PLCD3, TRIM11, SMG6, RASA3, TNK2, JUND, SMCR8, ALS2CL, RNF213
